# H3K4me3 fibroblast of dermis hg19

Organism: Homo sapiens
Source: Enrichr library ENCODE Histone Modifications 2015
Set type: genes marked by a histone modification in a cell type, from ChIP-seq
Resource: http://genome.ucsc.edu/ENCODE/downloads.html

Genes (2000):
AAGAB, AARD, AASDHPPT, ABCD1, ABCD2, ABCD3, ABCF2, ABCG4, ABHD1, ABHD14B, ABHD17B, ABTB1, ACIN1, ACOT1, ACOT8, ACSF2, ACTR3C, ACTRT3, ACY1, ADAM11, ADAM15, ADAM17, ADAM32, ADAMTS17, ADAMTS8,
ADAP2, ADAT2, ADGB, ADM, ADORA1, ADPRH, ADPRM, ADRA1B, AFDN-DT, AGBL4, AGPAT5, AHCTF1, AHI1-DT, AHSA1, AIFM1, AIMP1, AIMP2, AIP, AK9, AKAP5, AKAP7, AKIRIN2-AS1, AKR1C3, ALDH1A3, ALDOC,
ALG10B, ALKBH1, ALKBH4, AMMECR1L, AMN1, AMZ2P1, ANAPC1, ANAPC2, ANK3, ANKDD1A, ANKIB1, ANKRA2, ANKRD13D, ANKRD16, ANKRD18B, ANKRD18DP, ANKRD28, ANKRD31, ANKRD35, ANKRD36BP2, ANKRD40, ANKRD49, ANKRD55, ANKRD63, ANKS3,
ANO3, ANO5, ANXA4, AOX1, AP3B1, AP3M1, AP5B1, AP5M1, AP5Z1, APEX2, APOBEC3B, APOD, APOM, APOOL, AQP3, ARFIP1, ARFIP2, ARG2, ARHGAP26, ARHGAP5, ARID3B, ARID5B, ARL15, ARL2, ARL2-SNX15,
ARL5B, ARL6, ARMC3, ARMC7, ARSA, ARSK, ARVCF, ASCC2, ASF1A, ASF1B, ASH1L, ASH2L, ASPSCR1, ASXL3, ATAD3A, ATAD3B, ATF6, ATG10, ATOSA, ATP11C, ATP12A, ATP23, ATP5MC1, ATP5ME, ATP5MK,
ATP5PB, ATP6V1E2, ATRX, ATXN7L2, AUNIP, B3GALNT2, B3GNT4, B4GALNT1, B9D2, BACE2, BAG1, BAGE, BAGE2, BAGE3, BAGE4, BAGE5, BANF1, BATF2, BATF3, BBIP1, BCAS3, BCCIP, BCKDHA, BCL2A1, BCO1,
BCO2, BCRP2, BCS1L, BEND5, BHLHE22, BHMT2, BLM, BLTP2, BLVRB, BMAL2, BMF, BMS1P4, BNC1, BNC2, BOLA3, BORCS8, BORCS8-MEF2B, BPHL, BPNT1, BRAP, BRD4, BRD9, BRF1, BRINP1, BSCL2,
BSDC1, BST1, BTBD6, BTBD9, C11ORF48, C11orf52, C11orf91, C12orf56, C16orf86, C17orf107, C18ORF21, C19orf44, C1GALT1C1, C1orf115, C1QTNF6, C22orf23, C3orf62, C4orf36, C4orf51, C6orf118, C6orf52, C6orf62, C8orf48, C8orf82, C9orf78,
CA11, CA5B, CABCOCO1, CADM2, CALCRL, CAMK4, CAMTA2, CAND2, CAPN10, CAPRIN2, CAPS2, CAPZA1, CARD16, CARD8-AS1, CARMIL3, CASP8AP2, CASTOR3P, CASZ1, CATSPERE, CATSPERT, CBX2, CBY1, CC2D2A, CCDC102A, CCDC121,
CCDC124, CCDC134, CCDC136, CCDC138, CCDC149, CCDC163, CCDC169, CCDC169-SOHLH2, CCDC174, CCDC181, CCDC184, CCDC28A, CCDC57, CCDC6, CCDC81, CCDC82, CCDC83, CCDC85A, CCDC92, CCDC97, CCL2, CCND1, CCNE2, CCNJL, CCNQ,
CCS, CCSER1, CCT5, CCT7, CD274, CD40, CD74, CD99P1, CDC14A, CDC20B, CDC23, CDC26, CDC40, CDCP2, CDH2, CDHR4, CDK11A, CDK11B, CDK19, CDKL1, CDKL2, CDKL5, CDYL2, CELSR3, CENPBD1P,
CENPH, CENPK, CEP104, CEP126, CEP135, CEP250, CEP43, CEP70, CEP72, CEP76, CEP83, CEP89, CFAP119, CFAP144, CFAP161, CFAP210, CFAP221, CFAP251, CFAP263, CFAP44, CFAP46, CFAP65, CFAP68, CFAP91, CFAP92,
CFAP95, CFAP97, CGN, CH25H, CHAC1, CHCHD5, CHERP, CHFR, CHMP1A, CHRAC1, CHST13, CHST6, CIAPIN1, CIBAR1, CIDEB, CILP2, CIMAP3, CIPC, CIRBP-AS1, CITED1, CITED4, CLBA1, CLCN4, CLDN1, CLP1,
CLPTM1L, CLSTN3, CLXN, CLYBL, CMKLR1, CMPK1, CMSS1, CMYA5, CNGA3, CNOT3, COA1, COCH, COG1, COIL, COL25A1, COL27A1, COL4A1, COL4A6, COL7A1, COLEC11, COMMD10, COPE, COPG1, COQ5, COQ9,
CORO1A, COX15, COX4I1, COX7A2, CPE, CPLANE1, CPNE8, CPT1B, CR1L, CRB1, CREB3L4, CREG1, CRELD2, CRIP3, CRYL1, CSDC2, CSRNP3, CSTF2, CTDP1, CTH, CTNNBIP1, CTNS, CTSH, CTTNBP2, CTU2,
CUEDC1, CUTA, CXCL14, CYB561A3, CYB561D2, CYFIP2, CYGB, CYP2J2, CYP39A1, CYP4V2, DAB2IP, DACH1, DAW1, DCAF11, DCAF16, DCAF17, DCHS1, DCHS2, DCTD, DCTN5, DDO, DDX19A, DDX23, DDX42, DDX51,
DDX54, DDX59, DDX6, DDX60, DEF6, DEF8, DELE1, DENND2C, DENND6B, DERL3, DESI1, DET1, DFFB, DGAT2, DHCR7, DHDH, DHFR2, DHRS4, DHX57, DIDO1, DIRAS2, DIRC3, DIS3, DISP1, DISP2,
DISP3, DLX6, DMAC2L, DMRT2, DNAAF11, DNAAF3, DNAAF8, DNAH10, DNAH12, DNAH6, DNAH7, DNAJA3, DNAJB5, DNAJB9, DNAJC12, DNAJC28, DNALI1, DNMT3A, DNTTIP2, DOCK2, DOLK, DPM1, DPY19L2, DPY19L2P4, DPY19L3,
DPY30, DRC11, DRC2, DSCC1, DTD2, DTWD2, DUS4L, DUSP23, DUSP26, DXO, DYNLRB2, DYNLT5, DZANK1, E2F8, ECD, ECHS1, EDC3, EDEM2, EEF1AKMT3, EEF1D, EEF1G, EEF2, EFCAB10, EFCAB12, EFCAB13,
EFCAB6, EFCAB7, EFS, EGF, EGFEM1P, EGLN3, EHHADH, EIF1AD, EIF2B4, EIF2S3, EIF3G, EIF3L, EIF4ENIF1, ELAVL2, ELMO1, ELP4, EMC4, EMC7, EMC8, EML5, ENHO, ENKD1, ENO4, ENTPD3, ENY2,
EPC2, EPG5, EPHX4, EPOP, EPSTI1, ERAL1, ERCC1, ERCC6, ERCC6L2-AS1, ERG28, ERICH6, ERLEC1, ERMAP, ERP29, ESRRA, EXOC3, EXOC3-AS1, EXOC5, EXOSC4, EXOSC7, EZR, FAAH, FAF2, FAM131C, FAM149A,
FAM149B1, FAM161B, FAM167A, FAM167B, FAM171A1, FAM174B, FAM174C, FAM180B, FAM181B, FAM184B, FAM222A, FAM225A, FAM229B, FAM241B, FAM24B, FAM24B-CUZD1, FAM3A, FAM47E-STBD1, FAM50B, FAM66C, FAM78A, FAM86EP, FANCA, FANCM, FAU,
FAXC, FBF1, FBLN7, FBXL19-AS1, FBXL22, FBXL6, FBXL9P, FBXO4, FBXO45, FBXO47, FBXO48, FBXO6, FCSK, FDXR, FER1L5, FGF1, FGF14-IT1, FGL2, FHAD1, FHIP1B, FHIT, FHOD3, FIBCD1, FIG4, FILIP1,
FKBP15, FKBP8, FLAD1, FLJ30679, FLJ35024, FLT3, FLVCR1, FLVCR1-DT, FLVCR2, FLYWCH2, FMC1, FMO4, FN3K, FOXO4, FOXRED2, FRA10AC1, FREM2, FRK, FRZB, FUZ, GADD45G, GADL1, GALE, GAN, GARIN5A,
GATAD2A, GATB, GATC, GBP1P1, GCC2, GCHFR, GCOM1, GCSH, GDAP2, GDPD5, GEN1, GFOD2, GFOD3P, GFUS, GGACT, GGPS1, GGT7, GIN1, GINM1, GINS2, GIPC1, GJB2, GJC3, GK, GLIPR1L1,
GLIS3, GLOD4, GLRX, GLUD2, GLYCTK, GM2A, GMCL1, GMPPA, GNAZ, GNPTG, GOLPH3L, GOLT1B, GON7, GOT1, GPAM, GPAT3, GPATCH4, GPM6A, GPN3, GPR137B, GPR160, GPR162, GPR27, GPR68, GPR83,
GPRASP3, GPRC5B, GPS1, GPT2, GRAMD2A, GRB14, GRIA2, GRK3, GRK6, GRM8, GSAP, GSTM2, GSTM4, GSTM5, GSTT1, GTF2F1, GTF2I, GTF3C2, GTPBP4, GUSBP5, GYS1, H2AC14, H2AC25, H2BC11, H2BC18,
H2BC6, H4C3, HACL1, HADHA, HADHB, HAP1, HARS1, HARS2, HASPIN, HAUS5, HAUS7, HAX1, HBP1, HCG25, HDAC11, HDAC3, HDAC9, HEATR5B, HELQ, HILPDA, HIP1, HIRA, HMG20B, HMGCLL1, HMSD,
HNRNPA1L2, HOXA5, HOXD11, HP1BP3, HPDL, HPSE, HSD17B7, HSD17B7P2, HSD52, HSPA6, HTR1B, HTR1D, HTR7, HYAL3, HYI, HYKK, IDH3A, IDH3G, IFI27, IFI27L2, IFRD1, IFT172, IFT22, IFT52, IFT56,
IFT70B, IGF2BP1, IKBKG, IL10RA, IL1B, ILF2, IMPA2, IMPDH1, INAFM1, INAVA, INGX, INO80, INPP5F, INPP5J, INSM2, INSR, INTS15, IPMK, IQUB, IRAK1, IRF6, IRS2, IRX6, ISG20, ISL2,
IST1, ISY1, ISY1-RAB43, ITGA10, ITM2C, JAZF1, JMJD6, JOSD2, JPH1, JRKL, JUNB, KANK3, KATNAL2, KAZALD1, KBTBD3, KBTBD4, KCNAB2, KCNC4, KCND2, KCNE3, KCNG1, KCNH4, KCNK5, KCNK6, KCNN4,
KCNT2, KCTD13, KCTD19, KCTD4, KCTD5, KCTD7, KDR, KIAA0319, KIF23, KIF24, KIF9, KIFC2, KIRREL2, KIRREL3, KIRREL3-AS3, KLHDC3, KLHDC9, KLHL17, KLHL18, KLHL22, KLHL33, KLHL34, KLHL35, KLHL41, KMT5A,
KNDC1, KPNA5, KPTN, KRABD1, KRABD3, KRT10-AS1, KRT222, KY, LAGE3, LDHC, LENG1, LENG9, LETM1, LGALS3BP, LGALSL, LHFPL1, LHX2, LHX9, LIG1, LINC00161, LINC00339, LINC00473, LINC01530, LINC02908, LINC02913,
LIPH, LLPH, LMNTD1, LOC100009676, LOC100128398, LOC100128822, LOC100130557, LOC100130581, LOC100130950, LOC100130987, LOC100131067, LOC100131366, LOC100131496, LOC100132111, LOC100132352, LOC100132707, LOC100133957, LOC100188947, LOC100216001, LOC100271836, LOC100286938, LOC100287482, LOC100287944, LOC100288069, LOC100289511,
LOC100499227, LOC100505666, LOC100505702, LOC100505715, LOC100505894, LOC100506013, LOC100506033, LOC100506474, LOC100506548, LOC100506874, LOC100506930, LOC100507173, LOC100507421, LOC100507462, LOC100507589, LOC144486, LOC148413, LOC151174, LOC154761, LOC154872, LOC157381, LOC202781, LOC254128, LOC255130, LOC283194,
LOC283481, LOC284408, LOC284648, LOC284798, LOC285441, LOC286189, LOC375190, LOC375196, LOC387646, LOC387723, LOC387895, LOC388906, LOC389765, LOC399815, LOC400456, LOC400548, LOC400752, LOC401052, LOC401463, LOC439994, LOC440288, LOC441242, LOC442421, LOC641518, LOC642846,
LOC643037, LOC643387, LOC643770, LOC643923, LOC644145, LOC646324, LOC646762, LOC647323, LOC648987, LOC653653, LOC654342, LOC728024, LOC728084, LOC728554, LOC728743, LOC728819, LOC729156, LOC729234, LOC729852, LOC730091, LOC730102, LOC731275, LOC91450, LOXL3, LPCAT3,
LPCAT4, LPIN3, LPP-AS2, LRAT, LRBA, LRFN2, LRFN3, LRRC34, LRRC37A3, LRRC40, LRRC71, LRRC8B, LRRK1, LRWD1, LSM7, LTBP1, LTBP3, LYAR, LYPD5, LYRM2, LYRM7, LYSMD1, MAGI3, MAN2C1, MANSC1,
MAP2K7, MAP3K10, MAP3K13, MAP3K21, MARF1, MARK2P9, MATCAP1, MAU2, MBTPS1, MC4R, MCCC2, MCFD2, MCM10, MCM8, MCRS1, MDH1, MDK, MDP1, MED11, MED25, MED7, MEGF10, MEI1, MERTK, MESD,
METAP1D, METTL21A, METTL23, METTL25, METTL26, METTL27, MEX3B, MFN1, MGC12916, MGP, MID2, MIF4GD, MIGA2, MIMS1, MIR100HG, MIR1470, MIR155, MIR22, MIR3064, MIR3150A, MIR3150B, MIR3165, MIR34B, MIR3936HG, MIR3960,
MIR425, MIR4316, MIR4322, MIR4479, MIR4634, MIR4645, MIR4664, MIR4687, MIR4787, MIR497HG, MIR591, MIR9-2, MIRLET7A2, MIS18A, MITD1, MIXL1, MLF1, MLLT10P1, MLNR, MLPH, MMAA, MMACHC, MMP28, MMS19, MMUT,
MNS1, MOAP1, MOCOS, MOGS, MORN2, MOSPD2, MPV17L2, MPZL3, MRGPRE, MRM2, MRM3, MRPL10, MRPL2, MRPL20, MRPL30, MRPL39, MRPL43, MRPL46, MRPL47, MRPL49, MRPL55, MRPL58, MRPS11, MRPS12, MRPS2,
MRPS27, MRRF, MSANTD2, MSL3B, MT1DP, MT1L, MT1X, MTERF1, MTFR1, MTFR2, MTG2, MTHFSD, MTIF2, MTRR, MTUS1, MVB12A, MVK, MX1, MXD4, MYCBP, MYCL, MYL6B, MYO3B, MYO5C, MYPN,
MYRIP, MYZAP, NAA50, NAA60, NAA80, NAB1, NACAD, NADSYN1, NAPRT, NAT14, NBEAL2, NBPF1, NCAM2, NCAPG, NCAPH2, NCOA7, NDST4, NDUFA1, NDUFA11, NDUFA13, NDUFAF1, NDUFAF4, NDUFAF5, NDUFB11, NDUFB9,
NDUFS1, NDUFS3, NDUFS8, NDUFV3, NECAB1, NECAP1, NEFL, NEK10, NELFB, NEMF, NEMP2, NEO1, NEURL3, NFE2, NFKBIB, NGDN, NHLRC1, NICN1, NIF3L1, NIPAL1, NKAIN3, NKAPL, NKRF, NME4, NME5,
NME6, NMRK1, NMT1, NOCT, NOD1, NOL11, NOL8, NOP16, NOP53, NOP9, NOS1AP, NPAT, NPFFR2, NPHP1, NPHP4, NPM3, NR1H2, NR2F1, NR4A3, NRCAM, NREP, NSL1, NSMCE1, NSUN2, NUDT1,
NUDT16, NUDT16L1, NUDT17, NUDT21, NUDT22, NUP188, NXPH4, OBI1, OGFR, OPHN1, ORC1, ORC4, OSBPL7, OSCP1, OTUD6B, OTULINL, OXLD1, P4HA3, PABPC3, PACRGL, PACSIN3, PAF1, PAIP2B, PAK6-AS1, PALB2,
PALM2AKAP2, PAQR8, PARK7, PARP16, PARS2, PAX6, PAX6-AS1, PBLD, PBXIP1, PC, PCBD2, PCBP4, PCDHA3, PCDHA4, PCDHB14, PCDHGA1, PCDHGA3, PCDHGA4, PCDHGA6, PCDHGA9, PCDHGB1, PCDHGB2, PCDHGB3, PCDHGB4, PCDHGB5,
PCDHGC5, PCID2, PCIF1, PCLO, PCP4L1, PCSK4, PDCD11, PDE1B, PDIA3P1, PDSS1, PDSS2, PECR, PEMT, PER2, PEX1, PEX11A, PEX11G, PEX13, PEX26, PEX3, PEX7, PFKFB4, PFKM, PGAP6, PGM2,
PGM2L1, PGM5, PHC1, PHF2, PHKG2, PHOSPHO2, PHOSPHO2-KLHL23, PIAS3, PIBF1, PIGA, PIGF, PIGX, PIGY, PIK3CD, PIK3R2, PIMREG, PIP5KL1, PITPNC1, PIWIL2, PKD2L2, PKHD1L1, PLA2G4C, PLAGL2, PLBD1, PLCB1,
PLCD4, PLCE1, PLCXD3, PLD1, PLD2, PLEK2, PLEKHM1P1, PLPPR1, PLS1, PM20D1, PMS1, PMVK, PNISR, PNMA2, PNMA8A, POLB, POLDIP2, POLE, POLG2, POLM, POLQ, POLR1C, POLR1G, POLR1H, POLR2F,
POLR2J, POLR3K, POLRMT, POP4, POP5, PORCN, POU2AF3, POU4F1, PPCS, PPM1J, PPM1M, PPP1R37, PPP1R3G, PPP2R3B, PPP4R3B, PPWD1, PRDM10-DT, PRDM16, PRDX5, PRECSIT, PRELID2, PREPL, PREX2, PRH1-PRR4, PRKAA2,
PRKAB1, PRKACA, PRKACB, PRKN, PRMT5, PRORP, PRORSD1P, PROSER2, PROX1, PRPF38A, PRR29, PRRG4, PRSS3, PRSS30P, PRXL2C, PSG1, PSMA3-AS1, PSMA7, PSMC3IP, PSMC4, PSMC5, PSMD13, PSME3, PTCD2, PTCH2,
PTER, PTGR2, PTK2, PTMS, PTPA, PTPN22, PTPN23, PTPRD, PTPRVP, PTRH2, PURG, PUS3, PYCR1, QRSL1, QSER1, QTRT2, R3HDM1, RAB19, RAB1B, RAB27A, RAB38, RAB42, RAB4B, RAB4B-EGLN2, RAB5B,
RAB6B, RABEPK, RABGGTA, RABL2B, RAD51AP1, RAD51AP2, RAD9A, RAET1G, RALGPS1, RAMAC, RANBP1, RASA1, RASL11B, RASSF6, RAVER1, RAVER2, RBFA, RBIS, RBKS, RBM10, RBM34, RBM42, RBM7, RCE1, RCN1,
REC8, REEP3, RELA, RELB, RELL2, RERG, RETREG3, RETSAT, RFC2, RFK, RFNG, RFWD3, RFX7, RHBDF2, RHOD, RHOV, RHPN1, RHPN1-AS1, RIC8B, RIMKLA, RIN2, RMND5B, RNASET2, RND1, RNF113A,
RNF166, RNF167, RNF181, RNF20, RNF212, RNF220, RNF25, RNF32, RNF32-DT, RNF43, RNGTT, RNU4ATAC, ROGDI, ROPN1L, RP1-177G6.2, RPA1, RPAP3, RPF2, RPL28, RPL39L, RPP25L, RPP30, RPP40, RPRM, RPRML,
RPS2, RPS23, RPS5, RPS6KA1, RPS6KA2, RPS6KB1, RPUSD1, RRM2, RRN3P3, RRP36, RRP7A, RRP7BP, RSAD2, RSPH14, RSPH4A, RSPO3, RSPRY1, RTKN2, RTN1, RUNX2, RWDD4, RXFP1, SAMD12, SANBR, SAP30,
SAP30BP, SAPCD2, SARS2, SAXO6, SBDSP1, SCAMP2, SCAND3, SCLY, SCN3B, SCN9A, SCO1, SCPEP1, SCUBE2, SCYL2, SDF2, SDHD, SDSL, SEC11C, SEC14L5, SEC16A, SEC23A, SEC24C, SEC61B, SELENOF, SEMA5B,
SEMA6A, SEMA6C, SENP1, SEPHS1, SERGEF, SERHL, SERHL2, SERINC5, SERP2, SERPINA6, SERPINB9P1, SF1, SF3B6, SFT2D1, SFXN4, SGMS1, SGSH, SH2B1, SH3BGRL2, SH3BP1, SH3GL2, SH3GL3, SH3RF2, SHARPIN, SHC3,
SHC4, SHROOM4, SIGMAR1, SIRAL1, SIRT2, SIRT5, SIX3, SKA3, SKIL, SKOR1, SLAIN1, SLC12A9, SLC16A10, SLC16A11, SLC16A12, SLC16A13, SLC16A4, SLC18B1, SLC19A3, SLC22A4, SLC25A11, SLC25A14, SLC25A19, SLC25A21, SLC25A27,
SLC25A39, SLC25A45, SLC25A53, SLC26A11, SLC26A6, SLC29A1, SLC2A13, SLC2A14, SLC30A3, SLC30A6, SLC33A2, SLC35A4, SLC35B1, SLC38A10, SLC38A12, SLC38A4, SLC38A9, SLC39A1, SLC40A1, SLC41A1, SLC43A2, SLC44A1, SLC44A3, SLC52A1, SLC52A2,
SLC66A3, SLC68A1, SLC6A4, SLC71A2, SLC7A7, SLIRP, SLIRP-OT1, SMARCE1, SMC2, SMG7-AS1, SMIM15, SMIM26, SMIM29, SMIM43, SMIM7, SMIM8, SMUG1, SMYD4, SNAI3, SNCAIP, SNORA13, SNORA16A, SNORA7A, SNORD15A, SNORD27,
SNORD45A, SNORD46, SNORD54, SNORD58A, SNORD59A, SNORD60, SNORD75, SNRNP200, SNRPD2, SNX17, SNX22, SNX24, SNX32, SOSTDC1, SOWAHB, SOWAHD, SP2, SPA17, SPAG5, SPAG5-AS1, SPAG7, SPAST, SPATA2, SPATA33, SPATA4,
SPCS1, SPECC1, SPG21, SPG7, SPHK1, SPMIP4, SPPL2B, SPRY3, SPSB2, SRD5A1, SRM, SRPX2, SRSF11, SSBP1, SSBP3, SSMEM1, SSNA1, ST7-AS1, ST7L, ST8SIA5, ST8SIA6, STAG3L4, STIP1, STK11IP, STK16,
STK26, STK32B, STK32C, STK33, STK36, STPG2, STRA13, STT3A, STX4, SUCLA2, SUGT1P1, SUOX, SUPT4H1, SUPT5H, SUPT6H, SURF4, SUV39H1, SV2B, SWT1, SYCP2L, SYF2, SYNC, SYT14, SYT9, SYTL2,
SYVN1, TAC1, TACC3, TADA3, TAF12, TAF4, TAF6, TAF6L, TANK, TATDN1, TATDN3, TBC1D1, TBC1D24, TBC1D30, TBC1D8, TBKBP1, TCEANC, TCF24, TDG, TDRP, TECPR1, TEDC2, TEFM, TEPSIN, TFAP2A,
TGIF1, TGM2, THADA, THAP4, THAP5, THAP7, THAP8, THEM6, THOC3, THOC5, THOC7, THSD1P1, TIGD3, TIGD6, TIGD7, TIMELESS, TIMM10B, TIMM17A, TIMM21, TIMM29, TIMM8B, TIRAP, TLCD3A, TLE2, TLE5,
TLR2, TLR5, TLR6, TM6SF1, TM9SF1, TMA7, TMCO4, TMED4, TMEM116, TMEM117, TMEM128, TMEM147, TMEM150A, TMEM161B, TMEM169, TMEM17, TMEM181, TMEM196, TMEM205, TMEM208, TMEM220, TMEM229B, TMEM232, TMEM250, TMEM45A,
TMEM54, TMEM60, TMEM67, TMEM72-AS1, TMEM74, TMEM86A, TMEM87A, TMOD1, TMUB2, TMX2, TMX2-CTNND1, TNFRSF14, TNKS2, TNRC6B, TOB2P1, TOMM20L, TOMM40, TOMM5, TOMM6, TOMM70, TONSL, TOR4A, TOX4, TP53INP2, TPD52,
TPGS1, TPPP3, TPR, TRABD2A, TRAPPC1, TRAPPC11, TRAPPC2B, TRAPPC2L, TRAPPC3, TRAPPC4, TRIAP1, TRIM45, TRIP13, TRMT13, TRMT1L, TRMT61A, TROAP, TRPT1, TSC2, TSEN34, TSG101, TSNARE1, TSR3, TST, TTC13,
TTC23L, TTC27, TTC29, TTC38, TTC9, TTI2, TTLL13, TTLL5, TTPA, TUBA1B, TUBB4B, TUBE1, TUBG1, TUFM, TUT1, TUT4, TVP23B, TVP23C, TVP23C-CDRT4, TXLNB, TXNRD1, TYK2, TYMSOS, TYW3, TYW5,
UBE2D4, UBE2E1, UBE2G2, UBE2QL1, UBE2T, UBL5, UBR7, UBXN2A, UCHL3, UFD1, ULBP1, ULBP2, ULK1, UNC50, UNK, UQCR10, UQCR11, URB1, URGCP, USE1, USP18, USP2, USP20, USP28, USP35,
USP4, USP49, USP51, UTP25, VASH1, VAV3, VEZT, VMP1, VPS13B, VPS16, VPS26B, VPS28, VPS33A, VPS35, VPS37C, VRK3, VTRNA1-1, VTRNA1-3, VTRNA2-1, VWA1, VWA3B, WASHC2C, WBP11, WBP2, WBP2NL,
WDFY3, WDPCP, WDR17, WDR3, WDR31, WDR45, WDR54, WDR5B, WDR62, WDR73, WDR77, WDR90, WDR93, WHAMMP3, WSB2, XAB2, YIPF1, YIPF2, YIPF3, YPEL1, YPEL2, YRDC, ZBBX, ZBED3, ZBTB14,
ZBTB16, ZBTB18, ZBTB20, ZBTB26, ZBTB45, ZBTB47, ZBTB49, ZC3H12C, ZC3H18, ZC3H3, ZCCHC12, ZCCHC17, ZCCHC9, ZDHHC14, ZDHHC23, ZDHHC3, ZDHHC5, ZFP3, ZFP69, ZFPM2, ZFTA, ZFTRAF1, ZHX2, ZIK1, ZKSCAN2,
ZMYND10, ZNF10, ZNF132, ZNF133, ZNF142, ZNF143, ZNF18, ZNF182, ZNF204P, ZNF213, ZNF214, ZNF217, ZNF221, ZNF223, ZNF250, ZNF260, ZNF286A, ZNF286B, ZNF300, ZNF300P1, ZNF302, ZNF321P, ZNF324B, ZNF333, ZNF33B,
ZNF354B, ZNF354C, ZNF382, ZNF391, ZNF419, ZNF420, ZNF43, ZNF432, ZNF436-AS1, ZNF440, ZNF444, ZNF451, ZNF461, ZNF492, ZNF525, ZNF527, ZNF528, ZNF529, ZNF540, ZNF546, ZNF547, ZNF556, ZNF559-ZNF177, ZNF561, ZNF564,
ZNF565, ZNF566, ZNF568, ZNF57, ZNF571, ZNF573, ZNF576, ZNF579, ZNF582, ZNF584, ZNF585A, ZNF585B, ZNF592, ZNF600, ZNF613, ZNF655, ZNF677, ZNF684, ZNF696, ZNF697, ZNF700, ZNF704, ZNF721, ZNF726, ZNF747,
ZNF75A, ZNF75D, ZNF76, ZNF763, ZNF77, ZNF773, ZNF774, ZNF782, ZNF783, ZNF790, ZNF791, ZNF81, ZNF813, ZNF815P, ZNF833P, ZNF837, ZNF845, ZNF883, ZP3, ZRSR2, ZSCAN12P1, ZSCAN16, ZSCAN2, ZSWIM2, ZYG11A
